# mammary gland cell line

Organism: Homo sapiens
Source: Harmonizome dataset TISSUES Text-mining Tissue Protein Expression Evidence Scores
Set type: tissue
Association: protein-tissue associations from automated text-mining of biomedical literature
Measurement: association by text-mining

Genes (1225):
ERBB2, ESR1, EGFR, ERBB3, AKT1, PGR, TP53, ERBB4, CCND1, TYMS, CASP3, CDH1, EIF3A, CDKN1A, MUC1, KLK10, BRCA1, BAX, PARP1, MTOR, CD44, SRC, CDK2, BIRC5, GRB7,
ANXA5, PTEN, IGF1, HSP90AA1, IGFBP3, KLK5, STAT3, CDK4, RRP1B, AR, CD24, MMP2, HRAS, IGF1R, TNFSF10, PIP, HELB, BCL2L1, MMP9, FN1, BCAR3, TGFB1, TOP1, PIK3CA, IGHV3-30,
BCAR1, CYP1A1, YBX1, PRIM1, CASP8, SYNE1, IGFBP5, HSD17B1P1, CASP9, IGFBP2, JUN, LGALS3, AREG, HSPA4, BCL2, HDAC9, CDK1, DNAPTP3, CTSD, SMARCE1, RPS6KB1, PLAU, CDKN1B, H2AX, PLEKHA8,
ESR2, SIPA1, AIRIM, S100A7, CDKN3, KLK14, INS, KLK6, SMAD4, H2BC17, CWC25, PPM1D, FOS, AHR, CYP1B1, EXOSC6, CDK6, HSPH1, TFF1, PLEKHB1, CCNB1, SRARP, GABARAP, H1-6, ANKRD12,
NCOR1, MDM2, ODC1, PLK1, HBEGF, FGFR4, KLHDC7B, ETV4, NEK2, NECAP2, EIF2AK3, CFTR, FASN, BAG1, CFAP53, GRB2, BCAS2, SIDT1, STAT5B, GPER1, SCGB2A2, HDAC1, BRCA2, ZNF146, TASP1,
BTC, HIF1A, RUNDC3B, FGD6, H2AC6, XRCC6, PHF20L1, VEGFA, MMP14, YY1, CAV1, STAT5A, APOD, RRAS, ARK2C, NRG2, RB1, HEATR6, PRIMA1, AKT2, BCL2L11, IGFBP6, MYC, XIAP, MT1G,
HSD17B1, TRERF1, SMS, DLX4, KLK2, TSPAN5, LDB3, RNASEH2A, ELAPOR1, PRKDC, ZHX2, PFKFB4, TIMM23B, DNMT3B, ZEB2, DNMT1, TSPO, PCNA, TMEM132D, MIR21, SLCO2B1, CDH2, TNF, PRLR, TGFB2,
SPHK1, IKBKB, UBA1, LOX, RARS1, LPAR3, LUC7L, LMNB1, MAPK3, MED24, STAT1, ELF3, RNF152, ZNF451, FLT1, FGF2, DBF4, CAPN11, PDGFD, CSF1R, ATP2C2, DNAH8, H3-7, NRG1, KIFC1,
CSN1S1, H3-3B, H3-3A, RNASEL, ZBTB10, KRT19, PLAT, TMX1, IL6, IGF2, SMUG1, PTPN11, PTK6, TNFRSF10D, MCRIP2, KCTD1, MMP7, HYAL1, IRF1, NME2, SLC25A43, TIMM50, NME1-NME2, ARV1, APPBP2,
SNAI1, HLF, GJA1, EIF4EBP1, MMP1, EPCAM, GSTP1, PKD1L1, FGFR1, PTPA, KCNJ3, JAK2, MIR203A, ZMYM4, TFAP2A, BECN1, RASSF1, CRABP2, PHB1, GHRH, TYRO3, SPMAP2, HPRT1, CSN2, RARG,
CBR4, ADGRF5, KLK13, MFGE8, ALCAM, ATG7, B4GALT4, ARHGAP8, MAGED4B, MAGED4, KAT7, GADD45A, ZEB1, VDR, SLC39A9, PLG, TENT5A, CRYZ, MTMR11, TOP3A, CA9, MAPK8, SFRP1, AIFM1, PXN,
THBS1, KRT8, RB1CC1, USP32, STAT6, CAT, PDCL2, RET, PHB2, MMP27, NUS1, SULT1E1, RBBP4, PTPN18, REL, SPDEF, H1-3, IRS1, LMTK3, TIMP1, MNAT1, HOXA5, KLK4, NUCLEOLIN, SIAH2,
CTSB, ST3GAL6, LAMTOR3, SKOR2, FOSL1, GAPDH, HNRNPL, MX1, SPHK2, IBTK, UTP20, PTGS2, MAP3K20, COPS5, CALML5, FOXO1, IGFBP1, H1-2, TTK, PHLDA3, TXNL1, MBTPS1, ADAM23, KCNJ5, CDC42,
TUBA1A, DDX5, PFN1, UBE2C, SAFB2, URI1, BIRC2, PDZD4, HSD17B2, TF, MYBBP1A, GDI2, IGFBP7, CITED4, PIK3IP1, FOXA1, CXCL8, ALB, ARHGAP32, MT1E, S1PR4, CYP4Z1, LPAR2, DLC1, FGFR2,
ZYX, NR3C1, ERP29, PSMD11, FGFBP1, SOD2, GREB1, LTF, IGSF11, MMP13, LGALS3BP, AKR1B1, APAF1, TRIP10, MKNK1, PTPRD, IFNA1, PTPN12, IFNB1, ARSH, KAT2B, KIFC3, ATF3, DHPS, KLK11,
HGF, HNRNPK, SLC39A10, KLK3, YBX3, RPLP0, LIMD1, PI16, RELA, CLCA2, DHFR, CASP7, OXTR, FOXM1, RAPGEF1, PDCD5, RAD51D, DSEL, CDC37, ESRRA, SRGAP1, RARA, ADAM17, FASLG, NELFB,
HSD3B1, ANAPC4, TIAM1, STS, P4HA2, RBMS1, MTTP, SLC8B1, NAT1, ENOX2, CTNNB1, CDC25A, TNC, BUB1B, USP28, H4C3, H4C2, H4C1, H4C6, H4C5, H4C4, H4C12, H4C11, H4C9, H4C8,
H4C15, H4C14, SMAD2, ITGA6, PTTG1, H4C13, H4C16, CHEK1, HOXA10, INSR, RAD51, RAC3, SERPINB9, RBP1, GRN, RPLP2, GDF15, LYVE1, RAC1, KMT2B, CALM3, ADAM10, KIF1C, CALM2, SDC1,
SST, MS4A1, CALM1, DDX17, RPS6, GPC2, HNF4A, CSRP1, P4HA1, ELAVL1, MAP3K3, CTBP1, BIK, MMP3, PACSIN3, GSTA3, NMU, IRS2, SELE, GSTA4, GSTA2, BSG, SULF1, CSF2RB, C19orf12,
GSTA1, ADAM15, FGF17, PSMB6, RASGRP4, AURKA, CCBE1, RIC8A, CYP2W1, NAP1L4, AKR1B10, GLB1, ADAM28, XAF1, POLR3B, SGK1, VASH2, KRAS, PRKN, DNAJA1, VEGFC, IL4, STARD3, PPP1R13B, DNTT,
S100A14, PRL, IL1A, VIP, CBL, LGALS7, TNS1, ARHGAP18, KMT5C, CSK, TNS3, ATM, MESD, FNBP1, MCL1, GFPT2, PSMC3IP, CILK1, TBXT, FGF1, ABCB1, TYMP, GJB2, NR1D1, SCGB1D2,
SLCO1B3, NR0B2, POP4, CDKN1C, CDC25C, MAP1LC3B, FADS1, TIMM23, SQSTM1, MAF1, BMX, RPA1, MAPK9, STARD13, CEMIP, LOXL2, F3, BRD4, RASIP1, ASAH1, TAOK1, CCNE2, MIR148B, MKNK2, APBA1,
ONECUT2, FOLR1, SLC2A1, BCAS3, SOX2, SERPINA3, ZNF410, SNAI2, ENPP2, PPP1R13L, MIR26B, NOC2L, DUSP4, CYFIP2, KCNJ12, ZNF703, PIP4K2A, GABARAPL1, NANOS1, ASH2L, LTBP4, ANXA2, SETD7, NDUFC2, STMN1,
STYK1, PSPH, CST6, QSOX1, HS3ST1, PMAIP1, GLDC, PLEKHF1, MIR222, MT1H, CDH13, FANCF, RASGRP3, LTBP3, KCNN3, TMBIM4, LTBP2, PSAT1, IL22RA1, H2BC6, H2BC10, G3BP1, IGFBP4, PFKFB3, H2BC8,
NAT2, RPL29, GALNT1, TRIP6, DDB2, HSD17B6, LALBA, FOXP4, EFNA5, TAX1BP1, ATP5PO, AJUBA, AHCY, PRSS8, VIM, MIR15B, ID4, CDK7, GREM1, ATP6V1C1, CRKL, UQCRFS1, OPRD1, SMURF2, SPAM1,
NAA10, HIC1, EP300, CMC1, CXCL12, DEPTOR, ICAM4, TSC1, ELOB, GSK3B, TRPM8, TP73, TYRP1, SELENOH, MAP2K5, SKAP1, KCNH2, TXNRD1, CIP2A, RARB, STOML2, HAS3, WTIP, ACVR1C, LONP1,
ANLN, CCNA1, CLCN2, CCNG2, SERPIND1, EIF5A, ICAM5, CCT2, KIF11, PCGF2, HOXB9, KISS1, FXYD5, KISS1R, PLEC, ALG11, RAB25, NTSR1, TBP, RFK, COL14A1, TRPS1, H2AC20, H2AC18, H2AC19,
CLN3, SAT1, CDC45, PCSK7, CYP4V2, FRZB, EPB41, CAND1, CHFR, NRIP1, RAB23, CDK11A, UBE3A, CBR1, BIRC7, FES, ENO1, LIG1, CPAP, TPCN1, ANXA6, CCL26, EPOR, TOMM40, CD99,
ODAM, PFN4, CEL, LIG4, VDAC2, THBD, CDC7, PSME3, PANX3, DNAJC6, TTL, CHMP2A, PTPN13, LDLR, MTX2, TGFBR1, ALDH3A1, NEK1, EGLN3, ATG4C, MUCL1, EPHB6, LASP1, CTSS, PLAC1,
HELLS, LPP, MIR19A, H1-0, IRF2, DCTD, ARRB1, COX8A, CASP5, DPYD, PHLDA2, DYNC1I2, POR, APRT, LOXL3, PTP4A2, LPA, FUT2, APOB, GGCT, CCAR2, PFN2, ARHGEF25, KIF2A, CDC14A,
LTA, NRDC, WNT2, EMP2, SENP6, POLDIP3, RPL19, LOXL4, PROS1, NDC80, CA10, MMP17, GGA3, ADK, ST8SIA1, RPL13A, MCM3, IPO7, TCEA1, OXSM, EIF3H, APOC3, RBP2, BCL2L12, SRGAP2,
IGLV2-14, CD82, PRODH, PLA2G4A, UGDH, DLG5, DGUOK, HNRNPF, NPY5R, EEF1A2, PVALB, LCOR, LPAR4, SLC67A1, COL4A1, RBBP8, STIM1, PTPRK, ATP12A, DUSP10, SULT1A1, S100A10, ATP4A, SPP1, LAMB1,
CDC25B, SARS1, TOPBP1, PRSS21, HMGB2, RECQL4, BMPR1B, FBXO17, CRK, HMGB3, FBLN1, SLC2A14, JAG2, CMKLR2, CTNNA3, TENM4, CUL7, TPGS2, ATP2B2, PBK, DHODH, BBC3, TJP1, SLC6A14, MAP2K1,
RPL34, FABP7, RNPEP, TLN2, PDIA3, BCKDHB, CAND2, FAIM2, CRIPTO, HNRNPH1, CDC16, RRAS2, RIN1, VDAC1, HAX1, FUT3, RGS19, TXN, MTA3, TAF8, TACC1, TOX, PPID, RAB31, HSPA8,
NME4, NME3, ST3GAL1, CTCF, CDC6, PYGO2, SLC27A1, WRN, PAK2, PTP4A1, HMGA1, CLDN1, PURA, PTPRA, ARHGAP4, CKS2, SLC15A3, GNPDA1, TFAP2C, TFPI, KCNG1, EIF2AK2, PIN1, NR4A1, SRGAP3,
FOXL2, GPC1, ADD1, NR1H3, SPINT2, DAOA, MMP19, AKAP4, BTK, ISG15, OGFR, CLCN3, PGAM1, DPP9, HAGH, SWAP70, KLK8, TNS2, RAD23B, SMAD3, SULT2A1, ARNT, ENG, CD6, NUP98,
MST1, IGHG1, SAFB, CEACAM1, KHSRP, IFNAR2, PIK3CB, WWTR1, MIR183, CYP2S1, ENDOG, RHEB, HYAL2, RFC2, KIF5A, MX2, MITF, SLC19A3, LMO1, PIWIL1, PRKD2, ARTN, APOA1, KSR1, CKAP5,
MAGEE1, CALY, SERPINB3, NAB2, PHGDH, TXNIP, HPSE, DPP8, MUC16, CBX5, SOX4, ENGASE, BLMH, SEPTIN9, SSH1, DAG1, RNF115, GSTM3, SLC29A1, CRIP1, ITGB1, FOSB, ST3GAL4, BACE2, RAD9A,
IKBKE, ING1, NEXN, CD3D, ECM1, MN1, WNT5A, PSMD10, FGF4, PAG1, CDH11, RAC2, CSPG4, CTNNA1, AHNAK, TNKS, CXCL16, F11R, CST4, HSD17B14, NHERF1, ZFP36, PMEL, PGRMC1, ZFP42,
SHMT1, ORAI1, IL13, MAPK11, PAPSS1, P2RY6, LDHA, KRT1, TFDP3, CFH, DBI, MYL9, TOP2A, EIF4G1, EPHB4, BARD1, RNASET2, SLC5A7, SLC19A2, ATP2B3, MMP24, KPNA2, INSIG1, CCNC, INPP5A,
RFC5, HNRNPM, ST6GAL1, FOXQ1, ANXA4, NEU3, GPR148, EIF2AK4, PPP1R1B, XRCC5, EIF4B, ADSS2, LAMP2, HNRNPD, TOMM20, F8, REST, MMEL1, KIF1A, MIR17, RFC3, FZD7, G0S2, MLANA, PDGFC,
MAPKAPK2, ECE1, FOXP2, AMT, SELP, UBE2S, ITPR3, EPHA2, GRAP2, AMOT, RFC4, SOS1, SIRT2, RGS16, AURKB, MUC2, S1PR2, ITGA3, MMP16, ITGA4, CUX1, KLHL27, DIABLO, PSAP, ITGB8,
LRP5, CASD1, PLCB1, NOCT, CNTN5, TWIST1, GCNT4, MARK3, ITGB6, DHDH, ABCC8, COL18A1, CSF1, GM2A, CCN5, AGPS, TRIM24, ETS2, DNASE2, MCM7, CUL4A, POLI, PKLR, CD74, CD9,
SELPLG, CSPG5, YES1, TNFRSF10A, ID1, CD46, TDO2, ENPEP, STK3, ITGA2, EPHA4, TOP2B, ADAM9, KHDRBS1, SIL1, TPD52, COPB2, MMUT, GATA3, NR6A1, SLCO1B1, CACNA1H, UBE2H, FDXR, HVCN1,
ITGB7, ZNF217, XBP1, ASRGL1, GCLC, ITPR1, DCK, MUC7, NBPF1, THRA, CYB5R3, RRM1, MCAM, TSG101, NMT1, FLT4, TEK, LIG3, P4HTM, HAS2, KNTC1, TFRC, OCLN, SSTR2, PDGFRB,
SERPINE1, XRCC3, EGLN2, SCAP, PYGB, CTNND1, PYGL, PAX8, MANF, NNMT, NME1, BORA, AMD1, PYGM, CDA, PKM, UBE2K, SOX18, PCCA, APOA2, PTPRJ, NDST1, PAK4, F2R, DDR1,
ERV3-1, BANF1, OAS1, FHL2, SRPX2, PLK4, SRI, AGR2, NCOA3, CA4, LAMA3, CHPF, FGD1, SREBF1, GCNT1, HSP90AB1, LRPAP1, MAP2K4, TJP3, BMP4, KAT5, CD14, HSPB1, STK26, FZD5,
HAS1, KLF10, MZF1, TRPM6, DNMT3A, IL2RA, HSPA5, CEBPB, VEGFB, PIAS3, RNF31, GCNT2, NUTM1, MMP28, RAP1A, GSS, RAD51C, MMP12, FBLN5, GLS, CD55, CSTA, CYLD, AXIN2, KLF6,
HECA, DHRS2, MACF1, CENPF, BCL3, MAP3K7, KRT9, FOXC2, MTM1, KLF5, BMP7, CD276, USP9X, HLA-A, HSP90B1, RPS6KA1, KDM1A, TGFB3, NADK, CLDN4, PTPN1, CASK, HOXB4, CD59, UHRF1
